Compound: [3H]2-DEOXYGLUCOSE
Species: Homo sapiens
Database: DGIdb

Targets (4):
- SLC2A3 (solute carrier family 2 member 3): GuideToPharmacology
- SLC2A4 (solute carrier family 2 member 4): GuideToPharmacology
- SLC2A1 (solute carrier family 2 member 1): GuideToPharmacology
- SLC2A2 (solute carrier family 2 member 2): GuideToPharmacology
